Organism: Pseudomonas aeruginosa PAO1
Source: Gene Ontology annotations
Aspect: molecular function
Evidence codes: IBA biological aspect of ancestor

Genes annotated directly (2):
- PA5159 (multidrug resistance protein): enables, IBA
- alg44 (alginate biosynthesis protein Alg44): enables, IBA

GO term: bile acid transmembrane transporter activity
Enables the transfer of bile acid from one side of a membrane to the other. Bile acids are any of a group of steroid carboxylic acids occurring in bile, where they are present as the sodium salts of their amides with glycine or taurine.
Identifier: GO:0015125
Parent terms: is a carboxylic acid transmembrane transporter activity; is a lipid transmembrane transporter activity
